# GTPase complex

Organism: Bos taurus
Source: Gene Ontology annotations
Aspect: cellular component
Evidence codes: IEA electronic annotation

A protein complex which is capable of GTPase activity.

Genes annotated directly: part of, IEA (4):
- KRAS (KRAS proto-oncogene, GTPase)
- RAB3GAP1 (RAB3 GTPase activating protein catalytic subunit 1)
- RAB3GAP2 (RAB3 GTPase activating non-catalytic protein subunit 2)
- HRAS (HRas proto-oncogene, GTPase)

Further genes annotated to more specific terms (39):
- A0A3Q1N9C3
- GNA11 (G protein subunit alpha 11)
- GNA12 (G protein subunit alpha 12)
- GNA13 (G protein subunit alpha 13)
- GNA14 (G protein subunit alpha 14)
- GNA15 (G protein subunit alpha 15)
- GNAI1 (G protein subunit alpha i1)
- GNAI2 (G protein subunit alpha i2)
- GNAL (G protein subunit alpha L)
- GNAO1 (G protein subunit alpha o1)
- GNAQ (G protein subunit alpha q)
- GNAS (GNAS complex locus)
- GNAT1 (G protein subunit alpha transducin 1)
- GNAT2 (G protein subunit alpha transducin 2)
- GNAT3 (G protein subunit alpha transducin 3)
- GNB1 (G protein subunit beta 1)
- GNB2 (G protein subunit beta 2)
- GNB3 (G protein subunit beta 3)
- GNB4 (G protein subunit beta 4)
- GNG10 (G protein subunit gamma 10)
- GNG11 (G protein subunit gamma 11)
- GNG12 (G protein subunit gamma 12)
- GNG13 (G protein subunit gamma 13)
- GNG14 (G protein subunit gamma 14)
- GNG2 (G protein subunit gamma 2)
- GNG3 (G protein subunit gamma 3)
- GNG4 (G protein subunit gamma 4)
- GNG5 (G protein subunit gamma 5)
- GNG7 (G protein subunit gamma 7)
- GNG8 (G protein subunit gamma 8)
- GNGT1 (G protein subunit gamma transducin 1)
- GNGT2 (G protein subunit gamma transducin 2)
- GPR88 (G protein-coupled receptor 88)
- LOC104968964 (guanine nucleotide-binding protein G(I)/G(S)/G(O) subunit gamma-5)
- LOC507930 (ras-related GTP-binding protein C-like)
- LOC539009 (ras-related GTP-binding protein A)
- RRAGA (Ras related GTP binding A)
- RRAGB (Ras related GTP binding B)
- RRAGD (Ras related GTP binding D)

Identifier: GO:1905360
Parent terms: is a catalytic complex
Child terms with annotated genes: heterotrimeric G-protein complex (34); Gtr1-Gtr2 GTPase complex (5)
